Gene list: regulation of osteoclast differentiation
Species: Homo sapiens
Database: Harmonizome dataset GO Biological Process Annotations 2023
Description: Any process that modulates the frequency, rate or extent of osteoclast differentiation. (Gene Ontology, GO_0045670)
Link: http://amigo.geneontology.org/amigo/term/GO_0045670
Set type: biological process
Association: gene-biological process associations from curated gene annotations
Measurement: association by literature curation

Genes (43):
- BGLAP (bone gamma-carboxyglutamate protein)
- BTF3P11 (basic transcription factor 3 pseudogene 11)
- CAMK4 (calcium/calmodulin dependent protein kinase IV)
- CARTPT (CART prepropeptide)
- CCL3 (C-C motif chemokine ligand 3)
- CCR1 (C-C motif chemokine receptor 1)
- CEBPB (CCAAT enhancer binding protein beta)
- CSF1 (colony stimulating factor 1)
- EEIG1 (estrogen-induced osteoclastogenesis regulator 1)
- FBN1 (fibrillin 1)
- FSTL3 (follistatin like 3)
- GPR137 (G protein-coupled receptor 137)
- GPR137B (G protein-coupled receptor 137B)
- GPR55 (G protein-coupled receptor 55)
- IFNG (interferon gamma)
- IL12B (interleukin 12B)
- IL17A (interleukin 17A)
- IL23A (interleukin 23 subunit alpha)
- IL23R (interleukin 23 receptor)
- IL4 (interleukin 4)
- LILRB3 (leukocyte immunoglobulin like receptor B3)
- LILRB4 (leukocyte immunoglobulin like receptor B4)
- LRRC17 (leucine rich repeat containing 17)
- MAFB (MAF bZIP transcription factor B)
- MTOR (mechanistic target of rapamycin kinase)
- NEDD9 (neural precursor cell expressed, developmentally down-regulated 9)
- OCSTAMP (osteoclast stimulatory transmembrane protein)
- POU4F1 (POU class 4 homeobox 1)
- POU4F2 (POU class 4 homeobox 2)
- PPP3CA (protein phosphatase 3 catalytic subunit alpha)
- PRXL2A (peroxiredoxin like 2A)
- TCTA (T cell leukemia translocation altered)
- TLR3 (toll like receptor 3)
- TLR4 (toll like receptor 4)
- TMEM178A (transmembrane protein 178A)
- TMEM64 (transmembrane protein 64)
- TNF (tumor necrosis factor)
- TNFAIP6 (TNF alpha induced protein 6)
- TNFRSF11A (TNF receptor superfamily member 11a)
- TNFSF11 (TNF superfamily member 11)
- TRAF6 (TNF receptor associated factor 6)
- UBASH3B (ubiquitin associated and SH3 domain containing B)
- ZNF675 (zinc finger protein 675)
